# glycosaminoglycan binding

Organism: Candida albicans SC5314
Source: Gene Ontology annotations
Aspect: molecular function
Evidence codes: IDA direct assay

Binding to a glycan (polysaccharide) containing a substantial proportion of aminomonosaccharide residues.

Genes annotated directly (1):
- ECE1 (candidalysin): enables, IDA PMID:39285260

Further genes annotated to more specific terms (1):
- SSY1 (Ssy1p)

Identifier: GO:0005539
Parent terms: is a carbohydrate derivative binding
Child terms with annotated genes: peptidoglycan binding (1)
